Set: Erythroid_cell (part 1 of 2)
Species: Homo sapiens
Database: Enrichr library Jensen TISSUES
Set type: genes or proteins expressed in a tissue or cell type
Resource: http://tissues.jensenlab.org/

Genes (4448):
AKIRIN1, KCNK7, GNG5, NDEL1, SAMD10, RNASEH2C, NOL6, TMEM203, SP8, GPX4, VGLL4, PSMD7, CLK3, TAOK1, TOB1, STK17A, CXADR, COX17, HIF1A, YTHDF2, IL18BP, CALM1, STAG2, CIRSR, TXNRD2,
BTG2, MANF, NSD2, XKR8, TTLL12, DERA, ARL6IP4, ETFA, GINM1, GPR153, ARHGAP18, RBFOX2, AADAT, EFCAB13, AMPD3, SELENOF, PPM1A, EIF3D, ZDHHC17, GALNT11, RPLP1, ZDHHC6, MMP24, FOS, TCEANC2,
DRAM2, PRRX2, H3-3A, AFG2A, TXNL4A, SUMO4, ITGAE, LBX2, INPP5E, EPS15, MRPL20, SLCO6A1, WDR55, SCLT1, NDUFS3, OAZ2, CALM2, ATP13A1, SLC3A2, C14orf119, GTPBP8, PCDH12, TBC1D14, PADI1, SPINK4,
NUTM2F, DMTN, LYZ, GRHPR, NYAP2, CHD4, EIF2S1, HDDC2, CCDC73, PFKFB4, CEP57, PIGQ, ATP6V1B2, SMTNL2, KPNA2, GATD3, KCNH6, SMC4, BLOC1S1, DYNC1H1, CHMP5, UQCR10, ARL6IP5, LRRC7, EIF4H,
NSFL1C, MCM10, CASD1, SCFD1, TTC14, RTN3, KDM4B, AK2, PNRC2, PSMC3, PPHLN1, NUDT4, FOXH1, TAX1BP1, ADAMTS19, CCDC59, IKZF1, TUBA1A, ISL2, AKR7A2, GTF3C2, POLR2F, CREBL2, RSPH4A, ATG9A,
RAB11FIP5, DPH1, SBF2, MICOS13, DCAF6, PTGR1, STOML2, COX14, ISG20L2, ACLY, DRG2, PFDN2, ECPAS, JUND, RPS15, SKAP2, UBE2T, SCNN1A, GLDN, GMPR, SLC18A2, DECR1, SDCBP, DCP2, ZFAND5,
SOD1, HNRNPA0, TJP2, TAF9, MOSPD3, FADS1, COPS2, NOL7, CD44, CD99, CYB5R5, ADH4, TIMM8B, CPTP, UBE2L3, CREB3L1, CBX3, SCAMP3, EHBP1L1, ANP32A, COQ2, EDIL3, PLPBP, SH3GL1, ACSL6,
METAP1, ANKRD20A1, WDTC1, MAFG, KRTAP3-2, RPL28, LRPAP1, DYRK3, EGFLAM, LRRC40, JUNB, CPT1A, CBR1, ZNF706, RELA, TMSB4X, PLEKHH2, CCNP, NDUFA12, ATP5F1B, MAZ, PPP2R5D, GALNT10, DHX16, LCLAT1,
CDKN1B, TMC6, OGT, FAM43B, SNRPB, FERD3L, TFPT, NF2, GCDH, NDUFB2, RGCC, RPL10A, MED28, ZNF7, SNORC, PRELID1, HSPA4, RNF11, DGUOK, SEC61B, SQOR, RBM14, PPP2R5B, KDM2A, AKT1,
ORMDL2, DAZAP2, NAA60, TOR1AIP2, LAMTOR1, PDIA5, UBE2S, SPG21, FOXO3, CDC45, NOP2, WAC, EIF2AK4, BTN3A1, OAS3, PRKAG1, FASTKD1, GPX1, EIF3E, LRRC8D, NECAP2, PIAS1, RBM39, CLNK, SETD1B,
PMPCB, ERF, NCSTN, MBD1, PARP8, NAP1L4, COX6A1, YEATS4, PRICKLE4, VRK1, CKS1B, KPNB1, POLR2E, NBR1, RBBP4, ACHE, TXN, TMEM59L, NADK, KCNAB2, SLC25A6, GPR27, BUB3, PYM1, MED4,
EMC7, CPOX, ABCE1, SLK, ARHGAP10, OSBP, CREB1, PLTP, AKTIP, CFAP298, GSTZ1, CYB5A, SMARCA5, CNIH1, MRPL53, PLP2, G0S2, REXO2, NDUFS4, USP1, FNBP1L, CEACAM19, ID2, CTDSP2, RBM3,
LIF, IRF2BP1, ABRACL, ATRNL1, TBC1D4, PUM2, YIPF6, WBP2, ILF3, TMT1A, LPIN2, SRSF1, LOC101060037, YIPF2, AMD1, AATF, HSD17B12, TRIM28, IK, REPIN1, HTATSF1, TBC1D9B, MED10, COMMD2, RPUSD3,
UBE3C, TNRC6B, CNST, DAB1, H2AC21, TUT7, SDHB, ARVCF, PYGO2, RPAIN, RPS21, ZDHHC3, OCSTAMP, RBM38, INSIG1, ETFB, IMP3, TTI1, SPTB, ELAVL3, RBM17, PACSIN2, SNRPB2, RAB5C, SEC16A,
AGPAT1, ITGAL, NRDC, MRPS26, HNRNPDL, TASOR, NIPAL1, TAPBP, MCTP1, FZD5, RPA3, HELQ, STRA13, NIPA2, MAD2L1BP, SCRN3, KAT8, MCAM, SPIN1, IER3IP1, SLBP, TIMELESS, KLHL7, GRIPAP1, MATR3,
RFC4, LBH, FSCB, MPHOSPH9, GMEB2, ARPC4, ZNF562, POLR2B, SLC25A46, SRP72, KATNA1, COX7C, TMEM254, PRDM4, TBC1D17, UROD, RPS8, SETD9, RAP2B, ASAP3, RETREG2, PPP1R10, BRMS1L, PSD4, FRA10AC1,
BBS2, MAP3K4, ACYP2, LMTK1, ATP5MG, ZFP69, MYO9B, PTPN6, PCGF3, FMN1, PRPS1, DAG1, CLK4, MYRF, SEC31A, DHX29, MCM2, PSMA6, POLE2, ESD, FCGRT, MRPL40, ACADS, MXI1, RFC3,
MRPS10, BZW2, CCT5, LSM6, MRPS5, MFHAS1, AHCYL1, STX10, KDM5C, LTAP1, PPP4R1, PLEKHM1, EPB41L5, MRPL45, IGSF5, IFT81, CTDNEP1, LAMA1, SERBP1, WRN, DHRS3, SSU72, SF3B6, CCDC110, PGRMC2,
MBP, SNRPG, DPP10, VEGFA, NFATC2IP, ARF4, CD59, ZBTB22, RAB1B, ARHGEF2, HAUS4, MICAL2, ASF1A, SAMD9, TRAF4, MMP19, SKP1, PRR13, MT-ND6, CPAP, STEAP3, RPS6, TMOD1, NUP153, DECR2,
RPL22, B4GALT5, CHD1, FOXJ2, CNOT2, COX8A, RIGI, GFER, TUBA4A, LCN8, PPT2, FBXO7, C11orf21, OLA1, PRPF8, SEC11C, ARID1A, CRCP, MAPRE1, PRKG1, EIF4EBP1, PRSS23, CNPY2, YPEL1, HBE1,
MYC, PMAIP1, TAGLN, RALY, GGNBP2, EIF4G1, PSMC2, SRSF3, ARHGAP22, RDX, COPRS, MSANTD3-TMEFF1, NACC1, TFF1, RPL14, SCPEP1, AWAT1, TSC22D4, U2AF2, BAZ1A, CHMP3, DDB2, ZGRF1, SPMIP5, MRPL48,
CIAO2B, MCM6, PFKM, BSDC1, TMEM92, AHSP, ANKRD35, MPV17, PABPC4, POM121C, BRAP, SEMA4B, ESRRA, IDH3B, DNAJC6, TMTC1, ADPGK, CHMP2B, SUV39H1, RFC5, MARCHF2, GIPC1, POU6F2, MAPKAPK3, AP2A1,
EZH2, NFYB, COTL1, ATP5IF1, SEMA4C, ATP11B, CLNS1A, ACTR1B, ERH, RIBC1, HSPA1B, PARP10, DMKN, ZNF76, DNAJC9, CCER1, MDH1, MIEN1, GET1, MTMR4, RLIG1, ARHGEF12, RPL39, OXA1L, S100A10,
ASNSD1, MAPK1, JTB, ABHD12, ATP1B3, EIF4A3, MBTPS1, ATAD2, PPM1B, KLHL38, NPDC1, NPEPL1, SLC22A23, MSH6, KTN1, ZNF230, ZNF721, GALNTL6, SLC35E2B, TEDC1, SPATA31G1, DDX3Y, ZUP1, VRK3, KLF3,
PKIA, ZNF24, SHKBP1, NPM1, LRRK2, ATP6V1F, GINS2, ESPN, RHEB, RCAN1, SACK1A, CD2AP, TARDBP, FYRD1, PHYHIP, INTS12, DNASE1, NDUFAB1, TMEM263, MARCHF6, DDX50, DMRT2, PKHD1L1, MFSD2B, ELMOD2,
POLD3, NDUFC2, BIRC2, PAN3, CHFR, FAM111B, FXR1, CFAP53, TMEM97, HMX3, SON, B2M, ZNF607, RAD52, TSSC4, PAICS, SF3A3, ANGEL1, LMAN2, KGD4, PNPO, FZR1, PCNP, SSR4, PIH1D1,
REC114, KDM4A, CDC37, KDELR2, AMZ2, SIK3, CLCN7, CAT, NPRL2, MKNK2, CD83, NEDD1, KLF6, PSMD6, DNAJB1, VTI1A, MSL1, ARFGEF3, TMED1, C1D, NXPE1, PICALM, USP5, PRPF6, SART3,
RPL23, WNK4, TMTC3, SPATA2L, RPN2, AKAP17A, FUNDC2, CYB561D1, FKBP1C, SLC26A9, C11ORF48, NOSIP, RTBDN, CBX5, DPP7, CGAS, USP4, SERHL2, GLS2, C1orf35, GALNT18, COPA, VAPB, FAM81B, LEMD3,
RBMS1, ACTR1A, UTP23, RASA1, TPR, STAU1, SCD5, CHERP, UBE2H, TFDP2, ADAR, SCO2, LARP1, XG, ZNF546, HOXC13, RAB6C, UQCRB, KIDINS220, SF3B2, SUMO1, TMX1, FKBP8, ZNF419, ZNF624,
AGO2, OR52K1, NARF, DEK, COL18A1, ACADVL, CSRNP1, CD6, SLCO4C1, DEDD2, APOL2, TRAK2, E9PAM4, HSPA14, KLHDC2, SYT14, SEC24A, GALNT6, NHP2, PPM1K, RANBP1, SUB1, GCOM1, AEBP2, SRFBP1,
LAMB4, CYC1, POLD1, CCDC8, BTNL3, TRAM1, ZNF385A, BTAF1, SANBR, S100A4, OXCT1, SCP2, CENPK, PKP4, DDX5, ERAP1, SF1, NDUFAF3, EPRS1, CDT1, ELMO3, CHTOP, ATP6V0D1, SEC13, ZNF554,
SEPTIN2, UNC50, CPNE1, NDUFB6, KLHL9, ERMAP, MAST3, SSX2IP, ISG20, OAZ1, PANK2, LENG1, HBZ, GON7, ZFP36, SLC43A1, LTBP1, GSTK1, GNL3, CNTRL, TNFRSF10B, KIF22, WBP1L, SAMD11, ATOH8,
CENPL, SUDS3, CDC16, GRB7, EXOC7, TRIM33, ADAMTS15, LTA4H, BAZ1B, C5orf22, PNP, NPC2, GNAI3, TECPR1, ISCA1, PTDSS1, ACAA1, RPP30, EIF3K, HEBP1, NOL11, LMTK3, PSMB4, SPINT2, TIGD5,
SAP30BP, AGPAT5, MTDH, AKIP1, RPS11, FRMD5, AURKB, STAT3, CNOT1, SYN1, ODC1, ABCC1, ATP5F1A, GMPS, RIMS1, CLIC2, PDXK, PTP4A1, DCAF11, EAPP, GNL1, SCAF11, DIRC1, ELF2, RAB7A,
SF3B5, TXNIP, QKI, RUSF1, SLC8B1, GFI1B, PTCD3, COPZ1, LTBR, MARK3, GABARAPL3, AGPS, GTF2H5, XRCC6, AFTPH, RAD23B, PIWIL4, NAPRT, GOT1, DMAC2L, DUOX2, SCGB1C1, NLGN1, FECH, KLF10,
CRLF3, TSPAN17, RBM6, SMC3, MTRFR, CRACDL, ESPL1, PAPOLA, WDR77, NPPA, FBXL5, PLPP7, SH3BP5, CEBPB, TLN2, ARGLU1, EME2, IL22RA2, SYT13, NBAS, RBMX2, DCTN2, CCNC, LAS1L, CLPTM1,
LAP3, ZNF579, C2CD5, BAG1, YWHAH, PLCXD1, GIMAP7, UBE2F, SLC50A1, DYDC2, OFD1, CETN3, PNPLA6, TERT, MFSD2A, UBE2Q1, YJU2B, ZMIZ2, ZNF594, SACM1L, SNX4, RTRAF, ZMYND8, ZDHHC8, GOT2,
PIGV, CEP85L, WDR82, CHMP1A, ERI2, IRS2, SNX2, CHP1, RBM12, ANKLE1, GYPC, GLUL, CDAN1, NCLN, DDOST, TSC1, CRTC3, RARS2, CARM1, PTK2, UBL4A, NADK2, SH3BGRL3, ACYP1, GAK,
ANKRA2, SAMD14, RGS10, COMP, RPL27A, RYBP, MACROH2A1, NCOR1, GTF2I, GADD45GIP1, CDRT15, KLK1, DFFA, NUP107, SERINC3, HADHA, EP300, GLO1, RIMBP2, DDB1, SLC25A18, PBK, TARS1, GDI1, ACTR2,
MTOR, ZIC2, CLCC1, HMGN3, STK32B, FAM193B, TET3, LRRIQ3, UBXN11, RGS2, COPS8, TBL1XR1, SNRNP35, NME1-NME2, NDE1, ITPRID2, SMC1A, WARS1, EPHB4, ZIM3, GAPVD1, RHOC, FAM53B, AIG1, ANXA7,
CANX, MNT, ZNF563, TPMT, RCBTB1, RANBP9, NR2C2, HSD17B4, DNAJB6, SERTAD1, NSMCE4A, HSPBP1, CNOT7, PAFAH1B3, HGS, BCAP31, ITM2A, ARMC8, NDUFA2, TMEM11, PITPNM1, FYB1, MYH14, PFKL, CACNA2D2,
TMEM63B, SEC24B, SEC11A, NDRG1, TIMMDC1, DDX56, HAT1, ZNF704, GALNTL5, YIPF1, RAB2B, HUWE1, ZNF394, ABCD3, MBNL1, RPS4Y1, GRB2, TPGS2, ETV3, ICE1, VBP1, SERP1, FBL, PLEKHJ1, SOD2,
DDAH2, RABL3, TSPYL1, CEP57L1, ZRANB2, ACAT2, CDC42BPA, CHMP4B, MRPS23, MCM3, RPL32, ANP32E, HINT1, PANK3, SNRK, SLC38A5, DUSP26, NIPSNAP2, B3GLCT, PSMD1, RIDA, ZMYM3, CCAR1, MPST, GAR1,
PDXDC1, TSEN15, MBOAT2, LMNA, NDUFB5, CNPY3, BPGM, CKAP2, PRDX2, DDX41, PDS5A, MYL6, RSRC1, CUEDC2, DENR, FBRS, MYT1, EIF1, ANAPC11, ZNF143, WNK2, MISP, AEBP1, ZNF609, CYB5R3,
SELENOS, RBIS, NCBP2, NUP133, HADH, ERV3-1, NEDD8, RAMP1, MTMR2, ZNF451, TMUB1, MMD, WDR17, GNAQ, BECN1, BRD3, DDX11, TMX3, FUBP3, OTUD6B, TNRC6A, TRPT1, RUVBL2, ACTR3, REEP5,
PCBP2, VPS37C, R3HDM2, TM6SF2, LRRC59, NDST1, EBAG9, RARRES2, SZRD1, NDUFB7, FLOT2, SNRNP40, ASH2L, HECTD4, MOB3C, PPP4R3A, DST, ASPM, COPS7A, TMEM140, BCL7B, NPEPPS, FAM156A, ANP32B, TBCB,
CDK1, IDH2, FAS, CHD8, COASY, COX5A, FSTL5, APOL1, EIF3L, ESCO2, FAM20B, DDX55, SENP3, DCBLD1, ATF1, GNG5B, TXNL1, EGR4, TSN, NDFIP1, ZC3H4, CORO1C, UBA1, RAC2, KMT2E,
WNK1, DPP9, SRSF9, XPNPEP1, IQGAP3, YTHDC1, LRPPRC, LSM3, TMEM14B, FGFR1, FANK1, PLAUR, C11orf58, ZNRF4, SLC35B1, SLC38A11, ARL2BP, HDAC8, RER1, SP100, RALBP1, BZW1, ANAPC1, AARS1, PRPSAP2,
CD109, OAT, ABCG2, EIF3F, ARHGAP17, UIMC1, PHLDB2, ATG3, ZNF384, MKI67, DNAAF5, CALCOCO1, GLP1R, CTR9, FAM50A, HSBP1, GUCA2A, ANKRD16, TMCC2, QSOX1, PSMA2, POTEF, NDUFA11, RPS13, FAH,
RPL5, CLDN5, VMP1, DEUP1, C1orf52, DR1, NSRP1, RAP1B, PPP1R14A, EIF4A1, NONO, THOC2, SATB1, KIFC3, FAT4, NUCB1, CELF3, RPA1, EDF1, NR3C1, ZBTB9, CYSLTR2, HPS1, C5orf15, CA1,
HECTD3, SMOX, GIT1, KANK2, NFATC4, EIF3I, RSL24D1, RAD51, UBE4B, CYCS, TMIE, USP22, DZIP3, NOTCH2NLA, ZNF574, SLC2A4RG, LRRC39, CHCT1, ZFAND3, ELAVL1, METAP2, VAMP8, ZNF521, CEP76, NDUFV1,
WTAP, ABCC4, EIF4G2, CCT4, RETSAT, RPF2, CCDC9, OPTN, BAG6, GID8, DGCR8, BANF1, NKTR, LRP1, ATPAF1, LRSAM1, EXOSC10, SH2B3, SLC22A4, MOAP1, KLF16, PIP4K2C, ATP6AP1, NELFB, CDC14B,
ELOC, FASTK, BRD8, TRIM13, SRP54, TM2D3, USP12, NKIRAS2, CNBP, ASAH1, TMCO1, FBXO8, NIN, SLC25A47, SHMT2, SCAND3, COXFA4, ZSWIM8, IQSEC1, RTCA, FKBP15, CHURC1-FNTB, POC1B, SLC38A10, RPL4,
IRF3, MRPL23, TOX4, SCNM1, PSMD9, PPT1, LUC7L3, EIF5B, GOLPH3L, POLL, NNT, NAB2, IFNAR2, PAM16, TSC22D1, PKN2, FOXA3, SSR2, PSMC5, CD63, DCLRE1C, SRRD, RHOT1, PSMB6, NPLOC4,
RETREG3, MFN2, PDCD6, VPS39, RCOR1, JPT2, TOR3A, EMC2, RBM5, TIPE3, NPB, ATF5, LRP11, NRBP2, KPNA6, ZNFX1, PEF1, RBM25, BTBD1, TPI1, LIPI, PGM2, TRAPPC14, UBE2B, NDUFA9,
LMAN1L, ELL2, AHSA1, DNM1L, EIF4EBP2, PFDN5, H4C9, LARP7, LUZP1, LDHA, SRRM1, UBE2V2, MAP4K4, VPS4A, CASZ1, ADI1, NMT1, NDUFAF5, VGF, DDX46, RPL9, PDAP1, NECAB1, FPGS, FAM174C,
BTG1, NIF3L1, METTL15, RABL6, ST14, CSMD3, KLHL23, PRKAR1A, DNAJB2, XRCC5, RRP1, PCF11, RSPH10B2, UPF2, MCM7, HMX1, CENPU, EIF3B, MAPK9, NEK2, PDCD6IP, EXOC4, PCCB, SRP14, SQSTM1,
IFI30, STX2, HSPA8, BEND5, PAQR4, POLE3, BICRA, DNAJB9, MAGI3, SLC66A2, RAN, MLX, RAB31, ATP6V0C, GUCY1A1, PACS1, HEXIM1, TCF3, STX8, APRT, AQP3, LMNB1, CBX1, CUL4A, PTRH2,
GRM4, MPHOSPH6, ARHGAP4, ATP13A3, DHX36, COX7A2L, KRAS, RUNDC3A, P4HTM, MPP1, AK1, BCL2L1, PHIP, CHAF1A, HNRNPM, NARS1, AP1S3, BUB1, PNPT1, SLC43A3, DXO, GNB1, PTBP1, MARVELD3, RCOR2,
ECHS1, P2RX2, ATIC, STX19, PAXBP1, NT5C3B, KLC1, AK7, RABGAP1, SLC29A1, AP3B1, NAAA, CCDC28B, ZC3H13, RPS19BP1, RNF19A, NDUFS6, RPL34, GLRX5, TUBB, COPS9, ASCC2, SLC25A5, PUM1, POFUT3,
SEC62, CSNK2B, PGK1, DNMBP, FUNDC1, SRL, UBA52, TIMM22, HDAC3, ATP5MF, FANCI, FOLR2, AKAP8L, DCAF10, SUN2, B3GNT1, TLCD4, DNM1, CIC, NAPA, UBC, CUX1, NUP88, TRIM63, REG3G,
HRNR, CFAP410, APLP2, E2F4, IWS1, IMMP2L, FBH1, MRPL24, SDHAF4, METTL26, LIN54, ANKRD42, ZSWIM5, WIZ, CHIC2, RNF14, RSRP1, CDC20, GRN, SNAPIN, DTX4, QRICH1, HNRNPU, DDT, RPS7,
ASMTL, AP2S1, CBX2, SEC16B, MRPL2, ILKAP, DMWD, MAP4K5, TRIM51, GGACT, NUBP2, TUBG1, PPP2R1A, HK1, TFRC, ACTN1, MAPK1IP1L, EIF5, MELK, OGA, TBC1D8B, MAN2A2, VPS26A, TTYH2, PHLPP2,
MACO1, GP1BB, TXNRD1, TNPO1, CHUK, RBM15, SNU13, KIF4A, SGSM2, NNAT, PPP1R7, NINL, PPP3CB, H1-0, MMUT, SLC9A7, JAZF1, PHF6, CLPX, CGGBP1, TRIM44, SUCLG1, GH2, HDAC1, DCK,
YPEL5, CHRDL1, TIMM17B, HMGA1, HDAC7, TUSC2, LIMS2, SIRT3, GPKOW, KLK9, BSG, GPX3, RB1CC1, DPM3, ATP5MC3, UBE2O, SRI, ARCN1, MYL6B, SHISA3, NAP1L1, NBEAL1, SUMO3, NCOR2, SLC25A22,
HSPB1, ZNF23, CES2, BIRC6, RPLP2, HNRNPUL2, SCOC, TNKS2, HSPE1, PNRC1, FMR1, PTCHD3, S100A5, NAE1, OGDH, H1-8, PDIA4, RPS10, VPS72, AGXT2, AP1B1, PURA, PAFAH1B1, GNAI2, UBR4,
PPME1, RGS18, LAMTOR3, MOB3B, IFFO1, MYO18A, PHC1, PSMD2, UBE2V1, THAP12, ESYT2, TBC1D15, DIAPH1, ATG12, MARCHF3, AHCY, CCDC90B, SEPTIN8, MIMS2, SWSAP1, ACSS1, MBNL2, IL1R1, MCL1, CEP20,
PIANP, CALR, DNTTIP1, SCAF8, KIAA1586, LIMS4, DDX49, DHFR2, TMSB10, DAZAP1, SF3A1, ANKAR, GLI3, MAGED1, NOL4L, SYF2, CMPK2, EXOSC8, PRPF19, GAB3, TSLIG3A, SDHAF1, PLEKHA7, NCK2, TMEM134,
BCOR, SERINC1, SBNO1, CDHR3, C2orf69, RNF5, STAMBP, TMEM117, LSS, UNC45A, COG6, POGZ, FAM149B1, FAM32A, ZNF207, GPAT4, CYP4F2, ZNF687, SLC25A3, COMMD3, ZNF768, SUGCT, VDAC1, ATG2A, PSMG1,
SEPTIN5, H2AZ1, FAM153B, UBQLN1, ARPC2, RPL6, ATP6V1G1, PLCL2, WIPI2, NFE2L2, PSMA1, PARL, PSMC6, PLPPR2, ITPK1, RCC1L, LYRM1, GINS1, RRAGA, UBXN6, GANAB, DDX39A, BUB1B, MAPKAPK2, ARL13A,
SPA17, TOMM70, MOGAT3, DMGDH, SLF2, CCDC62, NUP93, SH3BGRL, WWP2, UFM1, DNAH17, DHX9, ATP1B2, MAP2K5, GPC5, NUP43, SERF1A, ZNF28, METTL21A, RUSC2, WDR1, SCYL2, CYGB, RNH1, MEA1,
RNF207, TKT, MTHFS, ZNF266, CIMIP2C, OPA1, SLC25A20, PLEKHF2, THAP4, UBE2G1, KARS1, EXOSC3, CENPH, PRAM1, POLDIP3, SACK1D, TRPV6, ART4, SLC7A1, ARHGAP45, TSNAX, NBEA, HTR6, RAB10, CA14,
TLK1, PKIG, TTK, ARMC1, DARS1, C6orf62, FUZ, CAST, FGFR1OP2, PCBD2, COX7A2, SPAG7, RBM22, CCDC120, SUGP2, NAA16, F8A2, GGA1, RPS6KA1, PLEKHB2, NGRN, PRPF3, DNAJC4, SLC6A17, GUCD1,
HMGB2, BUD31, ZNF211, CAMK2N2, CREG1, LENG8, HNRNPD, ZC3H7A, RPIA, MAIP1, SUSD6, NUDT21, RHBDD3, TUBB1, AKR1E2, RPN1, PARK7, TINF2, ECM2, ACP1, PIGT, NXT2, ARSK, NUDT12, HBG2,
ILRUN, MBD4, TAFA4, CD47, HDAC6, CENPS-CORT, CHST11, MED24, RCCD1, USP33, TARS3, FDFT1, GLT8D1, ARRDC1-AS1, PPM1G, CHLSN, PRTFDC1, KIF1C, JPT1, SHISA5, FBXL7, GPBP1L1, CCT2, EGFL8, RRM1,
ITGA4, MT4, PNN, ARL8B, RO60, PLEC, ARRDC2, JAKMIP3, ZNF485, CNPY4, NDUFB10, BMP6, IL4I1, ZFR, PRAF2, BCL7C, KIF11, RPS29, PSIP1, POLR2H, SET, RAB6B, ANKRD49, EEF2, FOXN3,
MAPK8IP1, COQ9, SMG5, NCAPG, GLOD4, HLCS, PEX5, CCDC186, PRR5, LRRIQ1, NCAPG2, NCAPH, KDM3A, PTPN4, PRDX3, DMRTB1, CTNND1, FAM89B, DDX53, ABCA5, PNKP, TIMM13, UBE2C, SUN1, PLEK2,
SLC17A8, SPTLC3, TRIR, CD2BP2, BCL11A, LARS1, TFR2, MARS1, ANKHD1, PNKD, LITAF, GCLM, IPO7, SEPTIN9, IL15RA, UXT, NHERF1, ZDHHC7, SLC25A1, ZDBF2, COL27A1, ARHGAP21, BRD9, RASAL3, CDKN2C,
ZNF444, ABCF1, CSTPP1, DDX3X, HIGD1A, MARCHF8, OCA2, GRAMD2A, SMARCD1, FGD1, HDGFL1, SEC24C, DSPP, DYDC1, C6ORF50, TMEM115, MTSS2, METTL14, SRGN, DPP8, IP6K1, LIME1, NOP14, PYGO1, MYBL2,
ZNF786, RAPGEF3, UBE2K, BTG3, UGP2, FAM120A, TBK1, H3BLX2, RFK, NKAP, NEK7, SNRNP70, YBX3, BCAS1, PSMG2, SCAMP2, CKS2, MAN1A1, PLEKHM2, ADAMTSL3, PRPSAP1, CDCA3, MTHFD1, NDUFS1, S100A8,
EED, TFAP4, CPSF2, SEPTIN7, FBXO9, PSMA4, GATAD2A, TMEM214, CHST9, HAUS3, UTP6, NOM1, CENPB, SHARPIN, IFT122, RPL38, ALKBH4, ZER1, RHCE, RANBP10, CDK5RAP3, PSMD8, CFAP58, FXN, PLCD1,
MCUR1, AGR3, SLAMF7, CCNDBP1, SAP18, RTF1, CDH1, MRPL47, DLD, CFAP43, CDK2, CCNL1, ADNP, MISO1, BNIP2, SART1, ATP9A, BCAT2, SLC22A9, MRPS28, CLDN15, NPL, NOAZFP, MRPS25, AAMDC,
KDM7A, GTF2B, EIF1AY, FBXO34, ARFGAP3, LOXL3, KCNH3, CRIP1, METTL5, SNHG32, DHFR, VRK2, PSMA5, DYNC2I2, CLTA, MEPCE, TRA2B, FSCN1, GNAZ, HMGB3, DYNC1I2, RBM7, PARVB, SERF1B, RTN4,
LHX8, PCMT1, BEX3, GNPAT, LGALS9, PEBP1, WDR59, CDKN3, NXF1, HCCS, HNRNPK, POLR3C, LZIC, RAP1GDS1, TMEM25, NUP85, SMS, TMEM50B, MBL2, COG5, NUMBL, CTSB, KIF2C, SMIM29, ZSCAN22,
KDM5A, PFN1, GSE1, BLOC1S6, RBM34, HPS6, RCOR3, ADCY3, NAA50, SLC25A4, SS18L2, RASEF, CLPP, MPC2, MIS18A, ARPC1A, HNRNPF, CSK, TRIOBP, PELP1, DUSP14, ARFIP2, ITM2B, WDR45B, TBCA,
GNPTG, SPANXD, RICTOR, TEX261, AP2M1, UBE2E2, TMEM18, TYW5, ANO8, CHRNB2, ZNF511, NCEH1, NAA38, SPG11, CARS1, MFSD1, SLC39A11, TMPRSS11A, RFTN2, FBXW11, GLB1, NUP98, MAP1LC3B, ASL, NDUFA8,
CIMIP2A, MRPS15, SAE1, TK1, GGCT, CFAP20, KIAA1958, ATXN2L, MRPL18, PIEZO1, CD74, E2F1, HS6ST2, HNRNPR, CASC3, KPNA3, PATJ, PSMD10, ZNF75A, LAGE3, AMPD2, PIP5K1B, NECAB3, ADCK5, UQCRQ,
APOO, U2SURP, PKLR, CENPN, PRDX1, RPL19, HMGCL, B4GALT4, HCFC1, DDX17, RPL8, TOLLIP, RAP1A, PRICKLE1, HMMR, DTD2, DDHD2, ELOF1, GKAP1, RTCB, GIGYF2, GPS1, LAMTOR5, TATDN2, RSPO2,
TAP1, DERL1, HSPA5, SERTAD2, EIF3H, EEF1E1, MRPS17, SPPL2A, CDC27, CUBN, MORF4L2, NMI, RPS27L, PRR14, PAXIP1, NDUFB1, HPRT1, PRPF18, ALS2CL, H3-3B, ARF1, WASF2, TMEM176A, MICU2, PSMA7,
GTPBP2, RBMXL3, KIF15, CIAO2A, NOB1, HBD, SAFB, MAP2K3, FNIP1, MMADHC, RTKN, B3GNT4, PPIL4, GRK6, INF2, MYG1, CHD1L, SFXN5, ZMPSTE24, TOMM20, RNF139, HSP90B1, TST, GATA1, STIL
